microRNA set: EPO Receptor Signaling
Species: Mus musculus
Database: miEAA, miRPathDB WikiPathways mature

microRNAs (9):
mmu-miR-125a-5p mmu-miR-125b-5p mmu-miR-135a-2-3p mmu-miR-155-3p mmu-miR-155-5p mmu-miR-29b-1-5p mmu-miR-3099-3p mmu-miR-375-3p mmu-miR-681
